IRX5 (iroquois homeobox 5)
Homo sapiens, ChEA3 tissue library, muscle

Content: genes co-expressed with the factor in samples of this tissue

Co-expressed genes (300):
FAM222A, SHROOM2, EPHB3, MMP15, IRX3, MAGEF1, TRIM55, CBX4, NKX2-5, CFAP20, HACD1, KCNA4, EPHA4, TRPC3, GJA3, PLEKHA7, POPDC2, SH3GL3, FBN2, STK39, SYT9, MIR1915HG, IRX4, ADGRB2, NPPA,
MYL7, IL25, CTNND2, MTND1P21, LAPTM4B, EGFEM1P, PKP2, ATP1A1, SORBS2, XPR1, PALM2AKAP2, SAMTOR, KRT8P51, TRIM9, MYL4, BMP5, CXADR, PYGB, IRX2, CELSR1, CUX2, SPHKAP, SLC30A3, VAT1L, MYBPC3,
ZNRF3, TMEM200C, OSBP2, CMTM5, CRIP2, EZR, NEBL, NKX2-6, RP11-351N4.4, ANKRD1, DENND5A, KIFAP3, IRX1, SH3GL2, COL9A1, PDXP, SPSB4, GATA4, MAPRE1, CYFIP2, JPH3, TNNT2, TMEM255A, GOLIM4, P3H2,
ZC4H2, MLLT11, RP11-1348G14.6, NAV1, HMGN1P33, KIF26B, EPHA7, PAQR6, CCNJL, HEPH, ETV5, B4GALNT3, RASL11B, ERC2, RP11-190C22.1, CNOT11, SLC16A12, TBX10, TEX101, EHD4, TRIM36, HCN4, PAM, LYPD6, CADPS,
CACHD1, GAL3ST3, DNAJC6, HMGN2P19, RPSAP33, KCNMB4, SCYL2, PGAM1, PFKP, ISOC1, DPYSL4, BMP7, KCNH2, OGDHL, AKIRIN1, PTH1R, SYNGR3, CACNB2, ZNF48, KCNJ5, S1PR1, CHCHD6, RYR2, TRIM24, TUBB4B,
DGKI, C21orf91, CHMP4C, ERBB2, NAP1L3, RAB3IP, MYOCD, SLC38A1, RP11-56H7.2, PPP2CA, ROR1, SOX11, RP11-541H12.1, PRKCZ, RP11-799D4.1, MACROH2A1, FHOD3, DUSP5, UBA3, CDH2, GPRIN3, AC067940.1, TMEM178A, ZNF622, SAP30,
XRCC4, MGAT5, ZNF653, PPM1K, DIPK1B, KRABD3, PCDH20, KRT8P24, ETV1, MYCN, ZSCAN1, KCNK13, VSTM2L, FRMD5, CDKN2AIP, UNCX, EMP2, ADGRL3, IGSF3, XKR6, CHRM2, CFL1P3, SLC8A1, CIAPIN1, TMEM71,
DPP3P2, NPPB, MARK1, MAP6, ZNF497, RHPN1, PCDHA12, TMEM163, MAPK4, PCDHAC1, FGF12, TM7SF2, DDX24, EPPK1, TENT5B, GATA5, OXCT1, FGF1, ZNF738, RPL17P19, SMAD6, MTUS2, POM121L13P, CORIN, FAM201B,
HK1, KCTD17, DSP, TBX20, TMEM256P2, LLGL2, OBSL1, LRFN1, RIMS3, TBC1D7, TSPYL3, GCNT2, TP53BP2, B3GNT2, BIN2P2, AL133244.1, ZFYVE27, ACTR1A, HAND2, STMN1, LRRN4, NLK, TLE6, AC024162.2, GRID1,
NUP93, MATCAP2, FGF18, SNAP91, HSPB7, FBH1, MAGI1, PCDHA8, MDGA2, GAS2L1P2, SLC35G3, VCAM1, CHD4, MASP1, NMNAT1P3, MACROH2A2, MAP3K9, PITPNM1, PRICKLE1, MYRFL, PLXNA4, ICA1, MARCHF3, PPP1R13B, BEX4,
FANCF, STARD4, ARMH4, LMO4, CYTH2, RP11-262H14.5, DIPK2A, ZNF878, SCN5A, LRATD2, DGKK, CPSF1P1, GP1BB, FAM169A, CPVL, CADM4, SMIM10L2B, EID2, PROS1, TEC, CLDN6, ZNF211, C8orf33, MYLK3, FAM241B,
CRMP1, ZIK1, PPP2R1A, SDC3, GTF2F1, FRMD4B, PNMA8A, CASKIN1, CNN1, SIPA1L2, CACFD1, CAPN14, LSR, RP11-554D14.2, PDYN, HAGHL, RP11-293B7.1, KLHL2, MMP24, GGT3P, HROB, SORCS1, LIN9, TNNI3K, DCAKD
